# positive regulation of brown fat cell differentiation

Organism: Homo sapiens
Source: Gene Ontology annotations
Aspect: biological process
Evidence codes: IBA biological aspect of ancestor; IEA electronic annotation; IMP mutant phenotype; ISS sequence or structural similarity; TAS traceable author statement

Any process that increases the rate, frequency, or extent of brown fat cell differentiation. Brown fat cell differentiation is the process in which a relatively unspecialized cell acquires specialized features of a brown adipocyte, an animal connective tissue cell involved in adaptive thermogenesis. Brown adipocytes contain multiple small droplets of triglycerides and a high number of mitochondria.

Genes annotated directly (9):
- FFAR4 (free fatty acid receptor 4): involved in, IEA
- METRNL (meteorin like, glial cell differentiation regulator): involved in, ISS; IBA; IEA
- FNDC5 (fibronectin type III domain containing 5): involved in, ISS; IBA
- INS (insulin): involved in, TAS PMID:11387233
- VSTM2A (V-set and transmembrane domain containing 2A): involved in, IMP PMID:28052263; IEA
- PTGS2 (prostaglandin-endoperoxide synthase 2): involved in, IEA; ISS PMID:20448152
- TFE3 (transcription factor binding to IGHM enhancer 3): involved in, ISS
- BMP7 (bone morphogenetic protein 7): involved in, IMP PMID:27923061
- OVOL2 (ovo like zinc finger 2): involved in, ISS (part of positive regulation of cold-induced thermogenesis) PMID:36228616

Genes annotated directly: involved in, ISS; IEA (8):
CBX4, HNRNPU, NAPEPLD, PIM1, RREB1, SIX1, SOX13, ZBTB7B

Identifier: GO:0090336
Parent terms: is a positive regulation of fat cell differentiation; is a regulation of brown fat cell differentiation
Regulates: positively regulates brown fat cell differentiation
